# Mixed hyperlipidemia

Organism: Homo sapiens
Source: Enrichr library PheWeb 2019
Set type: genes mapped to variants associated with a trait
Resource: http://pheweb.sph.umich.edu/

Genes (14):
AF165138.7, CACNA2D2, CDHR5, DNAH7, EDIL3, ELAVL2, IRF7, KCNF1, RAB31, SATB2, ST8SIA2, TCERG1L, ZC3H7A, ZNF157
